# Kidney Neoplasms

Organism: Homo sapiens
Source: miEAA, HMDD precursor

microRNAs (28):
- hsa-mir-215
- hsa-mir-106a
- hsa-mir-27a
- hsa-mir-200a
- hsa-mir-93
- hsa-mir-590
- hsa-mir-454
- hsa-mir-155
- hsa-mir-192
- hsa-mir-148b
- hsa-mir-183
- hsa-mir-630
- hsa-mir-210
- hsa-mir-15a
- hsa-mir-214
- hsa-mir-200c
- hsa-mir-34a
- hsa-mir-381
- hsa-mir-21
- hsa-mir-362
- hsa-mir-497
- hsa-mir-126
- hsa-mir-23b
- hsa-mir-367
- hsa-mir-203a
- hsa-mir-1236
- hsa-mir-141
- hsa-mir-17
